intrahepatic cholestasis of pregnancy 1
Homo sapiens, Rat Genome Database disease ontology annotations

An intrahepatic cholestasis of pregnancy characterized by autosomal dominant inheritance that has material basis in mutation in the ATP8B1 gene on chromosome 18q21.

Identifier: DOID:0070228
Synonyms: ICP1; pregnancy related cholestasis 1
Parent terms: is a autosomal dominant disease; is a intrahepatic cholestasis of pregnancy
Evidence codes: IAGP association of genotype and phenotype

Genes annotated directly (1):
- ATP8B1 (ATPase phospholipid transporting 8B1): IAGP from OMIM; IAGP from ClinVar PMID:15239083; IAGP from ClinVar PMID:25741868
